receptor tyrosine kinase binding
Caenorhabditis elegans, Gene Ontology annotations

Binding to a receptor that possesses protein tyrosine kinase activity.

Identifier: GO:0030971
Parent terms: is a signaling receptor binding; is a protein tyrosine kinase binding
Child terms with annotated genes: transmembrane receptor protein tyrosine kinase adaptor activity (2)
Aspect: molecular function
Evidence codes: IBA biological aspect of ancestor; IPI physical interaction

Genes annotated directly (4):
- cwn-1 (Protein Wnt-1): enables, IPI with cam-1 PMID:17942487
- egl-20 (Protein Wnt): enables, IPI with cam-1 PMID:17942487
- mlk-1 (Mitogen-activated protein kinase kinase kinase mlk-1): enables, IPI with svh-2 PMID:22388962
- mom-2 (Protein mom-2): enables, IPI with cam-1 PMID:17942487

Genes annotated directly: enables, IBA (4):
sli-1, gap-3, nck-1, ced-2

Further genes annotated to more specific terms (2):
num-1 rog-1
